# osteoporosis-pseudoglioma syndrome

Organism: Homo sapiens
Source: GenCC gene-disease validity submissions

Genes (1):
- LRP5 (LDL receptor related protein 5): definitive (autosomal recessive, Ambry Genetics); strong (autosomal recessive, Labcorp Genetics (formerly Invitae)) PMID:11719191 PMID:11956231; supportive (autosomal recessive, Orphanet) PMID:16252235 PMID:16679074; definitive (autosomal recessive, G2P) PMID:11719191 PMID:15346351; 1 more

Identifier: MONDO:0009820
